# hypogonadotropic hypogonadism 10 with or without anosmia

Organism: Homo sapiens
Source: Rat Genome Database disease ontology annotations
Evidence codes: IAGP association of genotype and phenotype

A hypogonadotropic hypogonadism that has material basis in homozygous mutation in the TAC3 gene on chromosome 12q13.

Genes annotated directly (1):
- TAC3 (tachykinin precursor 3): IAGP from ClinVar; IAGP from OMIM; IAGP from ClinVar PMID:25741868

Identifier: DOID:0090089
Synonyms: HH10
Parent terms: is a autosomal recessive disease; is a hypogonadotropic hypogonadism; is a Olfaction Disorders
